Disease: spondylocostal dysostosis 3
Species: Homo sapiens
Database: Rat Genome Database disease ontology annotations
Description: A spondylocostal dysostosis that has material basis in homozygous or compound heterozygous mutation in the LFNG gene on chromosome 7p22.3.
Identifier: DOID:0112361
Synonyms: SCDO3; spondylocostal dysostosis 3, autosomal recessive
Parent terms: is a Spondylocostal Dysostosis, Autosomal Recessive
Evidence codes: IAGP association of genotype and phenotype

Genes annotated directly (1):
- LFNG (LFNG O-fucosylpeptide 3-beta-N-acetylglucosaminyltransferase): IAGP from ClinVar; IAGP from OMIM; IAGP from ClinVar PMID:16199547; 4 more
